TIAL1 (TIA1 cytotoxic granule associated RNA binding protein like 1)
Homo sapiens, RegNetwork

Targets (3):
- SMN1 (survival of motor neuron 1, telomeric)
- SMN2 (survival of motor neuron 2, centromeric)
- PF4 (platelet factor 4)
